Organism: Homo sapiens
Source: Enrichr library Enrichr Users Contributed Lists 2020
Set type: gene lists contributed by users
Resource: https://maayanlab.cloud/Enrichr

Genes (167):
UNC5C, FOXQ1, ZNF107, SLC22A5, AQP8, DIMT1, MMP3, MS4A6A, SULT1A4, PHF19, TPD52L1, IFITM3, C8orf44-SGK3, CXCL3, CD44, SULT1A3, SEMA6D, CA7, CTPS1, DGAT2, HIGD1A, KIAA1549, PDK4, PPP2R3A, PHLPP2,
PPM1H, CWH43, RUNDC3B, SLC7A5, TEX11, SLC51B, TMEM171, MMP7, SLC4A4, SPPL2A, TNFSF15, CADPS, CLDN1, FCER1A, DACH1, SORD, CNNM2, ZNF91, GSN, RCN1, PSAT1, IFITM2, SLC36A1, GDPD2, SECTM1,
ABCA8, NFE2L3, LIPG, DNASE1L3, SULT1A1, PTN, THRB, SPIB, PDE6A, DHRS11, SLC26A2, SLCO4A1, ZNF208, PADI2, BACE2, CD177, HAPLN1, DENND2A, TCF7L1, AJUBA, CCL5, S100A8, CFB, LRRN2, CCL20,
ITGA2, VIPR1, SLC17A4, MACC1, TSPAN5, TMEM72, DNAJC10, CLDN23, FGL2, CCDC68, GDF15, CXCL1, SULT1A2, LRRC19, EPHX4, FXYD3, PHKA1, CP, TBC1D16, TRPM6, TMCC3, NEBL, CDH15, CEMIP, STMN2,
PHYKPL, CA1, CNTN4, ZC3HAV1L, SLC25A34, SGK3, IL6R, PHLDA1, GART, GRIN2D, FRZB, TSPAN7, MSI2, SLC30A10, APLP2, IFITM1, CCL15, USP2, EDIL3, CXCL2, SLC16A4, ZNF729, MET, C2CD4A, ENC1,
TGFBI, AMN, MTHFD2, ABCC1, CCL23, CHI3L1, LRRC8E, RAB23, DDX21, ZNF99, BBIP1, PAG1, SLC39A6, ZNF575, DPEP1, TEAD4, CMAHP, ABCG2, SOX9, PRDX6, EIF5A2, MIER3, GRAMD2B, INHBA, CNNM4,
SST, MYO15B, SYNC, SLC6A6, TACSTD2, PPID, RIPK2, BOK, ATP11A, RCAN2, NR5A2, OSBPL3, DUSP4, CXCL12, CDC14A, MS4A6E, LRP8

Gene set: My Colorectal related genes
